# Malignant neoplasm of vulva

Organism: Homo sapiens
Source: Enrichr library DisGeNET
Set type: genes associated with a disease
Resource: https://www.disgenet.org

Genes (33):
CA9, CCNB1, CD83, CDK1, CDKN2A, CRISP2, CSF2, CYP2D6, EBI3, EGFR, GSTM1, GSTM2, IL10, IL12B, IL18R1, IL1A, IL1B, IL1RN, IL2, KIT, LTA, NOS3, PDXP, PRSS55, PTEN,
PTGS2, ROCK1, SPZ1, TERT, THBS1, TNF, TP53, WRN
